Organism: Homo sapiens
Source: Harmonizome dataset Pathway Commons Protein-Protein Interactions
Set type: interacting protein
Association: protein-protein associations from low-throughput or high-throughput protein-protein interaction data
Measurement: association by data aggregation

Genes (4):
- MAX (MYC associated transcriptional regulator X)
- MYC (MYC proto-oncogene, bHLH transcription factor)
- NRF1 (nuclear respiratory factor 1)
- PAFAH1B1 (platelet activating factor acetylhydrolase 1b regulatory subunit 1)

Set: DNAI1
dynein, axonemal, intermediate chain 1. This gene encodes a member of the dynein intermediate chain family. The encoded protein is part of the dynein complex in respiratory cilia. The inner- and outer-arm dyneins, which bridge between the doublet microtubules in axonemes, are the force-generating proteins responsible for the sliding movement in axonemes. The intermediate and light chains, thought to form the base of the dynein arm, help mediate attachment and may also participate in regulating dynein activity. Mutations in this gene result in abnormal ciliary ultrastructure and function associated with primary ciliary dyskinesia and Kartagener syndrome. Alternative splicing results in multiple transcript variants. [provided by RefSeq, Jul 2013] (NCBI Entrez Gene Database, 27019)
Link: http://www.ncbi.nlm.nih.gov/gene/27019
